Organism: Escherichia coli K-12
Source: Gene Ontology annotations
Aspect: biological process
Evidence codes: IMP mutant phenotype

Shown not to apply (1):
- hflX (ribosome rescue factor HflX): acts upstream of or within, IMP PMID:19181811

Further genes annotated to more specific terms (7):
fis, intA, intD, intF, intS, intZ, xisR

GO term: viral latency
The process by which, after initial infection, a virus lies dormant within a cell and viral production ceases. The process ends when the virus switches from latency and starts to replicate.
Identifier: GO:0019042
Synonyms: latent virus infection; phage lysogeny; viral dormancy
Parent terms: is a viral process
Child terms with annotated genes: establishment of viral latency (5); latent virus replication (6)
